Organism: Xenopus tropicalis
Source: Alliance of Genome Resources disease annotations
Evidence codes: IEA electronic annotation

Associated genes (82):
- ctsb (cathepsin B): marker via orthology, IEA based on Ctsb (Rno)
- cat.2 (catalase, gene 2): marker via orthology, IEA based on Cat (Rno)
- cat.3 (catalase, gene 3): marker via orthology, IEA based on Cat (Rno)
- kdr (kinase insert domain receptor): marker via orthology, IEA based on Kdr (Rno)
- LOC100485319 (mucin-4): marker via orthology, IEA based on Muc4 (Rno)
- btc (betacellulin): marker via orthology, IEA based on Btc (Rno)
- LOC108647333 (mucin-2-like): marker via orthology, IEA based on MUC5AC (Hsa), Muc5ac (Rno)
- XB986811 (cathepsin K gene 3): marker via orthology, IEA based on Ctsk (Rno)
- LOC108646250 (complement C3): marker via orthology, IEA based on C3 (Hsa)
- kdrl (kinase insert domain receptor like): marker via orthology, IEA based on Flt1 (Rno)
- rpl38 (ribosomal protein L38): implicated via orthology, IEA based on Rpl38 (Mmu)
- rela (RELA proto-oncogene, NF-kB subunit): marker via orthology, IEA based on RELA (Hsa)
- LOC100494903 (intercellular adhesion molecule 5): marker via orthology, IEA based on ICAM1 (Hsa)
- nf2 (NF2, moesin-ezrin-radixin like (MERLIN) tumor suppressor): implicated via orthology, IEA based on Nf2 (Mmu)
- phex (phosphate regulating endopeptidase X-linked): implicated via orthology, IEA based on Phex (Mmu)
- tlr2 (toll like receptor 2): marker via orthology, IEA based on TLR2 (Hsa)
- c3 (complement C3): marker via orthology, IEA based on C3 (Hsa)
- nisch (nischarin): implicated via orthology, IEA based on Nisch (Mmu)
- a2ml3b (alpha-2-macroglobulin like 3b): implicated via orthology, IEA based on A2ML1 (Hsa)
- muc4.2 (mucin 4 gene 2): marker via orthology, IEA based on MUC4 (Hsa), Muc4 (Rno)
- LOC100491968 (complement C3): marker via orthology, IEA based on C3 (Hsa)
- scnn1g (sodium channel, non voltage gated 1 gamma subunit): marker via orthology, IEA based on Scnn1g (Rno)
- tgif1 (TGFB induced factor homeobox 1): implicated via orthology, IEA based on Tgif1 (Mmu)
- sall4 (spalt-like transcription factor 4): implicated via orthology, IEA based on Sall4 (Mmu)
- LOC100492134 (complement C3): marker via orthology, IEA based on C3 (Hsa)
- ctsk (cathepsin K): marker via orthology, IEA based on Ctsk (Rno)
- naglu (N-acetylglucosaminidase, alpha): implicated via orthology, IEA based on Naglu (Mmu)
- il10 (interleukin 10): implicated via orthology, IEA based on IL10 (Hsa) | marker via orthology, IEA based on IL10 (Hsa), Il10 (Rno)
- edaradd (EDAR associated via death domain): implicated via orthology, IEA based on Edaradd (Rno)
- scn2b (sodium voltage-gated channel beta subunit 2): marker via orthology, IEA based on Scn2b (Rno)
- LOC105946938 (interleukin-1 beta-like): marker via orthology, IEA based on Il1b (Rno)
- lmna (lamin A/C): implicated via orthology, IEA based on Lmna (Mmu)
- il1b (interleukin 1 beta): marker via orthology, IEA based on Il1b (Rno)
- LOC100485927 (toll-like receptor 2 type-2): marker via orthology, IEA based on TLR2 (Hsa)
- vegfb (vascular endothelial growth factor B): marker via orthology, IEA based on Vegfa (Rno)
- LOC100495470 (mucin-5AC): marker via orthology, IEA based on MUC5B (Hsa)
- LOC101734099 (complement C3): marker via orthology, IEA based on C3 (Hsa)
- mbl2 (mannose binding lectin 2): implicated via orthology, IEA based on MBL2 (Hsa)
- sh3pxd2b (SH3 and PX domains 2B): implicated via orthology, IEA based on Sh3pxd2b (Mmu)
- muc4 (mucin 4, cell surface associated): marker via orthology, IEA based on Muc4 (Rno)
- eya4 (EYA transcriptional coactivator and phosphatase 4): implicated via orthology, IEA based on Eya4 (Mmu)
- muc1 (mucin 1, cell surface associated): marker via orthology, IEA based on Muc1 (Rno)
- tf (transferrin): implicated via orthology, IEA based on LTF (Hsa)
- a2ml3b.4 (alpha-2-macroglobulin like 3b gene 4): implicated via orthology, IEA based on A2ML1 (Hsa)
- fbxo11 (F-box protein 11): implicated via orthology, IEA based on Fbxo11 (Mmu)
- enpp1 (ectonucleotide pyrophosphatase/phosphodiesterase 1): implicated via orthology, IEA based on Enpp1 (Mmu)
- flt1 (fms-related tyrosine kinase 1): marker via orthology, IEA based on Flt1 (Rno)
- e2f4 (E2F transcription factor 4): implicated via orthology, IEA based on E2f4 (Mmu)
- fgfr1 (fibroblast growth factor receptor 1): implicated via orthology, IEA based on Fgfr1 (Mmu)
- vegfa (vascular endothelial growth factor A): marker via orthology, IEA based on Vegfa (Rno)
- LOC105948365 (uncharacterized LOC105948365): implicated via orthology, IEA based on Il4r (Rno)
- LOC116408818 (parathyroid hormone 4-like): marker via orthology, IEA based on PTH (Hsa)
- LOC100497762 (complement C3): marker via orthology, IEA based on C3 (Hsa)
- dnah5 (dynein axonemal heavy chain 5): implicated via orthology, IEA based on Dnah5 (Mmu)
- apcs.3 (amyloid P component, serum gene 1): marker via orthology, IEA based on CRP (Hsa)
- a2ml3b.2 (alpha-2-macroglobulin like 3b gene 2): implicated via orthology, IEA based on A2ML1 (Hsa)
- il4r (interleukin 4 receptor): implicated via orthology, IEA based on Il4r (Rno)
- tbx1 (T-box 1): implicated via orthology, IEA based on Tbx1 (Mmu)
- a2ml3a.3 (alpha-2-macroglobulin like 3a gene 3): implicated via orthology, IEA based on A2ML1 (Hsa)
- a2ml3a.5 (alpha-2-macroglobulin like 3a gene 5): implicated via orthology, IEA based on A2ML1 (Hsa)
- crp.2 (C-reactive protein, pentraxin-related, gene 2): marker via orthology, IEA based on CRP (Hsa)
- muc5ac (mucin 5AC, oligomeric mucus/gel-forming): marker via orthology, IEA based on MUC5AC (Hsa), Muc5ac (Rno)
- LOC100497914 (complement C3): marker via orthology, IEA based on C3 (Hsa)
- scnn1a (sodium channel, non voltage gated 1 alpha subunit): marker via orthology, IEA based on Scnn1a (Rno)
- il6 (interleukin 6): implicated via orthology, IEA based on IL6 (Hsa) | marker via orthology, IEA based on Il6 (Rno)
- LOC100494743 (intercellular adhesion molecule 5): marker via orthology, IEA based on ICAM1 (Hsa)
- a2ml3a.2 (alpha-2-macroglobulin like 3a gene 2): implicated via orthology, IEA based on A2ML1 (Hsa)
- idua (alpha-L-iduronidase): implicated via orthology, IEA based on Idua (Mmu)
- tnf (tumor necrosis factor): marker via orthology, IEA based on Tnf (Rno)
- a2ml3a.4 (alpha-2-macroglobulin like 3a gene 4): implicated via orthology, IEA based on A2ML1 (Hsa)
- cat (catalase, gene 1): marker via orthology, IEA based on Cat (Rno)
- nos2 (nitric oxide synthase 2): marker via orthology, IEA based on Nos2 (Rno)
- tp73 (tumor protein p73): implicated via orthology, IEA based on Trp73 (Mmu)
- ctsl (cathepsin L): marker via orthology, IEA based on Ctsl (Rno)
- ifng (interferon gamma): marker via orthology, IEA based on IFNG (Hsa)
- scnn1b (sodium channel, non voltage gated 1 beta subunit): marker via orthology, IEA based on Scnn1b (Rno)
- tlr7 (toll like receptor 7): implicated via orthology, IEA based on TLR7 (Hsa)
- cby1 (chibby 1, beta catenin antagonist): implicated via orthology, IEA based on Cby1 (Mmu)
- LOC100492966 (A.superbus venom factor 1): marker via orthology, IEA based on C3 (Hsa)
- apcs.2 (amyloid P component, serum, gene 2): marker via orthology, IEA based on CRP (Hsa)
- a2ml3b.3 (alpha-2-macroglobulin like 3b gene 3): implicated via orthology, IEA based on A2ML1 (Hsa)
- crp.1 (C-reactive protein, pentraxin-related, gene 1): marker via orthology, IEA based on CRP (Hsa)

Disease: otitis media
A otitis which involves inflammation of the middle ear.
Identifier: DOID:10754
Synonyms: A2ML1-RELATED CONDITION; COME/ROM; Middle Ear Inflammation; OMS
Parent terms: is a middle ear disease; is a Otitis
Child terms with annotated genes: mastoiditis (7); suppurative otitis media (3)
